microRNA set: positive regulation of DNA-binding transcription factor activity
Species: Homo sapiens
Database: miEAA, miRPathDB GO Biological process mature

microRNAs (27):
- hsa-miR-1181
- hsa-miR-124-3p
- hsa-miR-125a-5p
- hsa-miR-126-3p
- hsa-miR-130a-3p
- hsa-miR-130b-3p
- hsa-miR-138-5p
- hsa-miR-145-5p
- hsa-miR-146a-5p
- hsa-miR-146b-5p
- hsa-miR-155-5p
- hsa-miR-182-5p
- hsa-miR-184
- hsa-miR-199a-5p
- hsa-miR-200a-3p
- hsa-miR-200c-3p
- hsa-miR-203a-3p
- hsa-miR-206
- hsa-miR-21-5p
- hsa-miR-22-3p
- hsa-miR-221-3p
- hsa-miR-223-3p
- hsa-miR-34a-5p
- hsa-miR-451a
- hsa-miR-4723-5p
- hsa-miR-708-5p
- hsa-miR-892b
